Organism: Homo sapiens
Source: Enrichr library ARCHS4 TFs Coexp
Set type: genes whose expression correlates most with the named gene across public RNA-seq samples
Resource: http://amp.pharm.mssm.edu/archs4

Genes (299):
ADAMTS1, AEN, AGAP3, AGPAT3, AKT1, AKT1S1, AKT2, AL589743.1, ALX4, AMH, AMOT, ANAPC2, ANKRD52, ARFGAP1, ARHGDIA, ATAD3A, ATF4, ATN1, ATP2A2, ATXN2L, B4GALT2, BAG6, BCAR1, BCOR, BCORL1,
BRD2, BTBD2, CAPN15, CARM1, CASKIN2, CBX4, CCDC85C, CDC25A, CDC42EP1, CDK16, CDKN2A, CDT1, CEBPG, CENPB, CEP170B, CHERP, CIC, CLPTM1, CLUH, CNOT3, CSNK1D, CSNK1E, CTB-50L17.10, CTDNEP1, CUEDC1,
DAZAP1, DDX54, DIDO1, DMPK, DNM2, DUS1L, DVL1, DVL3, DYRK1B, E2F1, EEF2, EIF4G1, EMD, EME2, ENTREP3, EPN1, ERF, FASTK, FBRS, FBRSL1, FBXL14, FBXL19, FGFRL1, FOXD1, FOXK2,
FOXRED2, FZR1, GBF1, GEMIN4, GNA11, GNB2, GOLGA2P7, GSK3A, GTF3C1, H1-10, H2AX, HASPIN, HCFC1, HES4, HMX1, HNRNPAB, HNRNPL, HNRNPUL1, HOXA10, HOXA11, HOXA13, HOXA4, HOXA5, HOXA6, HOXA9,
HOXB3, HOXB6, HOXB9, HOXC10, HOXC11, HOXC13, HOXC4, HOXC6, HOXC9, HOXD10, HOXD11, HOXD13, HUWE1, ICMT, ILF3, INF2, INO80E, INPPL1, INTS1, IRAK1, IRF2BP1, IRS4, ISL2, JAG2, KCTD15,
KDM5C, KHSRP, KIF1C, KLHL15, KLHL17, KMT2B, KMT2D, LBX1, LINC02693, LMNB2, LRP3, LRRC45, MACROD1, MAML1, MAP2K2, MAP7D1, MAPK12, MAST2, MAZ, MBD3, MDC1, MEPCE, MGAT4B, MIDN, MNX1,
MRPL12, MRPS2, MTA1, MYBBP1A, MYBL2, NACC1, NCOR2, NDOR1, NELFB, NFE2L1, NFIC, NKX2-4, NKX2-5, NRARP, PACSIN3, PAK4, PCNX3, PES1, PIK3R2, PIM3, PIP5K1A, PKD1P1, PLAGL2, PLXNB2, POLR2A,
POM121, PPRC1, PRCC, PRDM13, PRKACA, PRMT2IP, PRPF19, PRPF8, PRR12, PRR14, PRR22, PRRC2A, PRRC2B, PTBP1, PTOV1, PTPA, RABL6, RAC3, RAI1, RAVER1, RBM42, RECQL4, REPIN1, REXO1, RNF187,
RNF40, RP11-958N24.1, RP6-24A23.6, RPS2, RPTOR, SAMD11, SAMD4B, SBF1, SCAF1, SCARF2, SCML1, SCRIB, SEC16A, SELENON, SENP3, SESN2, SETD1A, SF3A2, SF3B3, SH3GL1, SH3GLB2, SIX1, SIX2, SKI, SLC1A5,
SLC25A10, SLC27A4, SLC2A4RG, SLC4A2, SLC7A1, SMARCD2, SMC1A, SMG5, SNAPC4, SNRNP70, SPEN, SRCAP, SRF, SRM, SRRM2, SRRT, STC2, STK11, STK25, STRN4, STUB1, SUPT6H, SYMPK, SZRD1, TAOK2,
TBC1D10B, TBC1D9B, TBX1, TCOF1, TELO2, TEX261, TFAP2A, TICRR, TLE3, TLX1, TMEM184B, TMEM201, TMEM250, TMEM259, TMUB1, TNPO2, TRIM11, TRIM28, TRMT61A, TRRAP, U2AF2, UBA1, UBALD1, UBE2M, UBE2S,
UBQLN4, UPF1, URB2, USF2, WDR5, WDR62, WIZ, XRCC3, YBX3, ZBTB12, ZC3H7B, ZDHHC8, ZMYND19, ZNF282, ZNF358, ZNF503, ZNF512B, ZNF598, ZNF629, ZNF646, ZNF664, ZNF768, ZNF777, ZNF865

Set: ZNF703 human tf ARCHS4 coexpression
